PMC4495416-srep12003-s1.pdf-79-TCF7L2 TCF7L2
Homo sapiens, Enrichr library Rummagene transcription factors

Study: PMC4495416
Set type: gene sets mined from supplementary tables of open-access papers
Resource: https://rummagene.com/

Genes (23):
CCDC89, CEP57L1, CLDN22, CYC1, DNMT1, DUS3L, ESPL1, EXOSC9, GON7, GTPBP6, HGH1, ISOC2, KLHL38, MYO18A, PCCA, RPUSD4, RRM1, SALL1, SETD1B, SF3A2, TREX1, TSFM, USP1
